Conus capitaneus: curated Gene Ontology annotations
Source: UniProt-GOA
Evidence codes: EXP inferred from experiment

extracellular region (cellular component, GO:0005576)
- C3VVN6 (Alpha-conotoxin Cp20.3): located in, EXP PMID:19393680
